Organism: Mus musculus
Source: Enrichr library MGI Mammalian Phenotype Level 4 2024
Set type: genes associated with a phenotype
Resource: http://www.informatics.jax.org/

Genes (9):
Arb2a, Chd7, Igf2r, Lhfpl2, Lhx8, Lzts2, Nr2f2, Porcn, Tgfb2

Gene list: Abnormal Uterine Horn Morphology MP:0009085
